GO term: chromosomal 5-methylcytosine DNA demethylation pathway
Species: Mus musculus
Database: Gene Ontology annotations
Description: A process that chemically modifies 5-methylcytosine (5meC) to make it a substrate for the base excision repair pathway, which then restores the unmodified cytosine.
Identifier: GO:0141166
Parent terms: is a DNA metabolic process
Child terms with annotated genes: chromosomal 5-methylcytosine DNA demethylation, oxidation pathway (1)
Aspect: biological process
Evidence codes: NAS non-traceable author statement

Genes annotated directly (4):
- Hnrnpab (heterogeneous nuclear ribonucleoprotein A/B): involved in, NAS PMID:21496894
- Syncrip (synaptotagmin binding, cytoplasmic RNA interacting protein): involved in, NAS PMID:21496894
- Apobec1 (apolipoprotein B mRNA editing enzyme, catalytic polypeptide 1): involved in, NAS PMID:21496894
- A1cf (APOBEC1 complementation factor): involved in, NAS PMID:21496894

Complexes and other annotated entities (1):
- C-to-U editosome complex: involved in, NAS PMID:21496894

Further genes annotated to more specific terms (1):
Tet2
